Organism: Homo sapiens
Source: Harmonizome dataset LOCATE Curated Protein Localization Annotations (part 2 of 2)
Set type: cellular component
Association: protein-cellular component associations from low-throughput or high-throughput protein localization assays
Measurement: association by data aggregation

Genes, continued:
MTMR7, MTO1, MTOR, MTPAP, MTPN, MTREX, MTRF1, MTRF1L, MTTP, MTUS1, MTX1, MTX2, MUC1, MUC16, MUC2, MUL1, MUSTN1, MUTYH, MVP, MX1, MX2, MXD4, MXI1, MYADML, MYB,
MYBBP1A, MYBL1, MYBL2, MYC, MYCBP, MYCBP2, MYCL, MYCN, MYCT1, MYD88, MYEF2, MYH11, MYH9, MYL10, MYO18A, MYO18B, MYO1B, MYO6, MYO9B, MYOCD, MYOD1, MYOF, MYPN, MYPOP, MYRIP,
MYSM1, MYT1, MYT1L, MZF1, N4BP3, NAA10, NAA15, NAA20, NAA38, NAAA, NAB1, NACA, NACC1, NAGA, NAGLU, NAGPA, NAGS, NAIP, NANOG, NANOGNB, NAP1L2, NAP1L3, NAP1L4, NAPA, NAPG,
NARF, NASP, NAT10, NAT9, NAV1, NAV3, NAXE, NBEA, NBN, NCALD, NCAPD2, NCAPD3, NCAPG, NCAPH, NCBP1, NCF4, NCK2, NCKIPSD, NCLN, NCOA1, NCOA2, NCOA3, NCOA5, NCOA6, NCOA7,
NCOR1, NCOR2, NCS1, NDC1, NDC80, NDE1, NDFIP1, NDN, NDP, NDRG1, NDRG2, NDRG4, NDST1, NDST3, NDUFA1, NDUFA10, NDUFA11, NDUFA13, NDUFA2, NDUFA5, NDUFA6, NDUFA7, NDUFA8, NDUFA9, NDUFAB1,
NDUFAF1, NDUFAF3, NDUFB1, NDUFB10, NDUFB5, NDUFB7, NDUFB8, NDUFS4, NDUFS5, NDUFS6, NDUFS7, NDUFS8, NDUFV2, NDUFV3, NECAB3, NECAP2, NEDD4, NEDD8, NEDD9, NEIL1, NEIL2, NEK1, NEK11, NEK3, NEK5,
NEK6, NEK9, NELFA, NELFB, NELFCD, NELFE, NEMF, NES, NET1, NEU1, NEU4, NEURL1, NEUROD4, NEUROD6, NEUROG3, NF2, NFAT5, NFATC1, NFATC2, NFATC3, NFATC4, NFE2, NFE2L3, NFIA, NFIB,
NFIC, NFIL3, NFIX, NFKB1, NFKBIA, NFKBIB, NFKBIE, NFKBIZ, NFS1, NFU1, NFX1, NFYA, NFYB, NFYC, NGDN, NGRN, NHLH1, NHLH2, NHLRC1, NHP2, NHS, NIBAN2, NICN1, NIP7, NIPBL,
NIPSNAP1, NIPSNAP2, NISCH, NKRF, NKX2-1, NKX2-2, NKX2-3, NKX2-8, NKX3-1, NKX3-2, NKX6-1, NKX6-2, NKX6-3, NLK, NLN, NLRP1, NME1, NME1-NME2, NME2, NME3, NME4, NME8, NMNAT1, NMNAT2, NMNAT3,
NNT, NOB1, NOL10, NOL12, NOL3, NOL4, NOL6, NOL7, NOL8, NOMO1, NONO, NOP10, NOP14, NOP2, NOP53, NOP56, NOP58, NOP9, NOS3, NOSIP, NOSTRIN, NOTCH1, NOTCH2, NOTCH4, NOVA1,
NOX1, NPAS2, NPAS3, NPAS4, NPAT, NPC1, NPC2, NPEPPS, NPHP3, NPIPA1, NPM1, NPM2, NPRL2, NPTX1, NQO1, NR1D2, NR1H3, NR1I2, NR1I3, NR2C1, NR2C2, NR2C2AP, NR2E3, NR2F1, NR2F6,
NR3C1, NR4A1, NR4A2, NR4A3, NR5A2, NR6A1, NRAP, NRAS, NRBP1, NREP, NRF1, NRGN, NRIP1, NRL, NRM, NRP1, NRSN2, NSA2, NSD1, NSD2, NSDHL, NSF, NSFL1C, NSG1, NSG2,
NSL1, NSMCE1, NSMCE3, NSUN2, NT5C1B, NT5C1B-RDH14, NT5C3A, NT5M, NTAN1, NTF3, NTHL1, NTMT1, NTRK1, NUBP1, NUCB1, NUCKS1, NUCLEOLIN, NUDC, NUDCD2, NUDT1, NUDT11, NUDT12, NUDT21, NUDT6, NUDT9,
NUF2, NUFIP1, NUMA1, NUMB, NUP107, NUP153, NUP155, NUP160, NUP210, NUP214, NUP37, NUP42, NUP43, NUP50, NUP54, NUP58, NUP62, NUP88, NUP93, NUP98, NUPR1, NUSAP1, NUTF2, NUTM1, NVL,
NXF1, NXF2, NXF3, NXN, OAS1, OAS2, OAS3, OASL, OAT, OBI1, OCA2, OCIAD1, OCM2, OCRL, ODAD2, ODC1, OGDH, OGFOD2, OGG1, OGN, OGT, OIT3, OLFM1, OLFM3, OLIG1,
OLIG2, ONECUT1, ONECUT2, OPA1, OPA3, OPALIN, OPRK1, OPTN, ORC1, ORC2, ORC3, ORC4, ORC5, ORC6, ORMDL2, OSBPL1A, OSBPL2, OSBPL3, OSBPL5, OSBPL6, OSBPL7, OSR1, OSR2, OSTF1, OTC,
OTOG, OTOR, OTP, OTUD7A, OTX1, OTX2, OVOL1, OXA1L, OXCT1, OXCT2, OXR1, OXSM, OXSR1, P2RX2, P2RX4, P2RY11, P3H2, P3H4, P4HA1, P4HA2, P4HTM, PA2G4, PABIR2, PABPC3, PABPN1,
PACS1, PACS2, PAICS, PAK1, PAK1IP1, PAK2, PAK4, PAK5, PAK6, PALLD, PALS2, PAM, PAM16, PAOX, PAPOLA, PAPOLB, PAPOLG, PAPPA2, PAPSS1, PAPSS2, PAQR7, PAQR8, PARD6A, PARG, PARK7,
PARL, PARM1, PARN, PARP1, PARP14, PARP2, PARP4, PARP6, PARP8, PARVA, PASD1, PATZ1, PAWR, PAX1, PAX2, PAX3, PAX5, PAX6, PAX7, PAX8, PAX9, PAXBP1, PAXIP1, PBK, PBRM1,
PBX1, PBX3, PBX4, PC, PCBD1, PCBD2, PCBP1, PCBP2, PCCA, PCDHA1, PCDHA10, PCDHA11, PCDHA12, PCDHA13, PCDHA2, PCDHA3, PCDHA4, PCDHA5, PCDHA6, PCDHA7, PCDHA8, PCDHA9, PCDHAC1, PCDHAC2, PCGF2,
PCIF1, PCK2, PCLAF, PCNA, PCNX4, PCSK2, PCSK5, PCSK6, PCYT1B, PDC, PDCD11, PDCD2, PDCD5, PDCD6, PDCD6IP, PDCD7, PDE3A, PDE3B, PDE4DIP, PDE5A, PDE6G, PDGFB, PDGFRA, PDGFRB, PDHA1,
PDHA2, PDHX, PDIA2, PDIA3, PDIA4, PDIA5, PDIA6, PDILT, PDK1, PDK3, PDK4, PDLIM2, PDLIM5, PDP1, PDP2, PDPR, PDS5A, PDS5B, PDSS1, PDSS2, PDX1, PDZD2, PDZD4, PDZRN4, PEA15,
PEBP4, PEDS1, PEDS1-UBE2V1, PEG10, PELO, PELP1, PEMT, PENK, PER1, PER2, PER3, PERP, PES1, PEX1, PEX10, PEX11A, PEX11B, PEX11G, PEX13, PEX14, PEX16, PEX19, PEX2, PEX26, PEX5,
PFDN5, PFKFB1, PFKFB2, PGAP1, PGAP3, PGK1, PGRMC1, PGS1, PHACTR3, PHB1, PHC1, PHC2, PHF1, PHF12, PHF19, PHF2, PHF20, PHF3, PHF5A, PHF6, PHF7, PHF8, PHKA1, PHLDA1, PHLPP1,
PHOX2A, PHOX2B, PHPT1, PHTF1, PHTF2, PHYH, PHYHIPL, PHYKPL, PI4K2A, PI4K2B, PI4KA, PI4KB, PIAS1, PIAS2, PIAS4, PICALM, PICK1, PIGA, PIGB, PIGH, PIGK, PIGM, PIGN, PIGO, PIGQ,
PIGT, PIGZ, PIK3C2G, PIK3CG, PIK3R2, PIK3R5, PIKFYVE, PIN1, PIN4, PINX1, PIP4K2B, PIP5K1A, PIPOX, PISD, PITPNM3, PITX1, PITX2, PITX3, PJA2, PKD1, PKIA, PKIB, PKMYT1, PKN1, PKN3,
PKNOX1, PKNOX2, PKP1, PKP2, PKP3, PKP4, PLA2G12A, PLA2G15, PLA2G2A, PLA2G5, PLA2G6, PLA2G7, PLAG1, PLAGL2, PLCB1, PLCB2, PLCB3, PLCD4, PLCG1, PLCL2, PLD1, PLD2, PLEC, PLEKHA1, PLEKHA2,
PLEKHA3, PLEKHA8, PLEKHF2, PLEKHO1, PLIN2, PLIN3, PLK1, PLK2, PLK3, PLK4, PLN, PLOD2, PLOD3, PLP1, PLP2, PLPBP, PLPP2, PLPP7, PLRG1, PLSCR3, PLXNB3, PMAIP1, PMEL, PMF1, PMF1-BGLAP,
PML, PMM2, PMPCA, PMS1, PMS2, PMS2P2, PNKD, PNKP, PNMA1, PNMA2, PNMA3, PNMA8A, PNN, PNO1, PNPLA6, PNRC1, POFUT2, POFUT3, POGLUT2, POGZ, POLA1, POLB, POLD2, POLD3, POLD4,
POLDIP2, POLDIP3, POLE, POLE2, POLE3, POLE4, POLG, POLG2, POLH, POLI, POLK, POLL, POLM, POLN, POLQ, POLR1A, POLR1B, POLR1C, POLR1D, POLR1F, POLR1H, POLR2A, POLR2B, POLR2C, POLR2E,
POLR2F, POLR2G, POLR2H, POLR2J, POLR2J2, POLR2K, POLR2L, POLR2M, POLR3D, POLR3E, POLR3F, POLR3H, POLR3K, POLRMT, POM121, POMC, POMT1, POMT2, POP1, POP4, POP5, POP7, POR, POU2F1, POU2F3,
POU3F1, POU3F2, POU3F3, POU3F4, POU6F1, POU6F2, PPA1, PPA2, PPAN, PPARA, PPARD, PPARG, PPARGC1A, PPAT, PPBP, PPFIA1, PPHLN1, PPIB, PPIC, PPIE, PPIF, PPIH, PPIL1, PPIL2, PPL,
PPM1A, PPM1D, PPM1G, PPM1J, PPM1K, PPP1CC, PPP1R10, PPP1R13B, PPP1R16B, PPP1R7, PPP1R8, PPP1R9B, PPP2CB, PPP2R1B, PPP2R2C, PPP2R3A, PPP2R3B, PPP2R3C, PPP2R5C, PPP2R5D, PPP3CA, PPP3CB, PPP4C, PPP4R2, PPP4R3A,
PPP5C, PPP6C, PPT1, PPT2, PQBP1, PRAC1, PRAM1, PRC1, PRCC, PRCP, PRDM10, PRDM11, PRDM15, PRDM16, PRDM2, PRDM4, PRDM5, PRDM8, PRDM9, PRDX1, PRDX3, PRDX4, PRDX5, PRDX6, PREB,
PREP, PREX2, PRICKLE1, PRICKLE3, PRIM1, PRIM2, PRKAA2, PRKACA, PRKCA, PRKCB, PRKCD, PRKCE, PRKCG, PRKCI, PRKCQ, PRKCSH, PRKCZ, PRKD1, PRKDC, PRKG1, PRKN, PRKRIP1, PRKX, PRKY, PRLR,
PRM1, PRMT1, PRMT2, PRMT3, PRMT6, PRNP, PROP1, PRP4K, PRPF18, PRPF19, PRPF3, PRPF4, PRPF40A, PRPF6, PRPF8, PRPH, PRR13, PRRC2A, PRRX1, PRSS16, PRSS23, PRSS33, PRSS8, PRTN3, PSAP,
PSAPL1, PSEN1, PSEN2, PSENEN, PSIP1, PSKH1, PSMA1, PSMA2, PSMA3, PSMA4, PSMA5, PSMA6, PSMA7, PSMA8, PSMB3, PSMB5, PSMB6, PSMB7, PSMB8, PSMB9, PSMC1, PSMC3IP, PSMC4, PSMC5, PSMD10,
PSMD14, PSMD7, PSMD9, PSME1, PSME2, PSME3, PSME3IP1, PSME4, PSMF1, PSMG2, PSPC1, PTBP1, PTBP3, PTCH2, PTDSS2, PTEN, PTF1A, PTGES2, PTGES3, PTGFRN, PTGIS, PTGS1, PTGS2, PTHLH, PTK2,
PTK6, PTMS, PTN, PTP4A1, PTP4A2, PTP4A3, PTPA, PTPN1, PTPN14, PTPN18, PTPN2, PTPN21, PTPN22, PTPN9, PTPRE, PTPRN, PTPRR, PTRH2, PTS, PTTG1IP, PUM2, PUM3, PURA, PURB, PURG,
PUS1, PUS7L, PWP1, PWP2, PXMP4, PXN, PXT1, PYCR1, PYGB, PYGM, PYGO1, PYGO2, PYHIN1, QARS, QDPR, QSOX1, QSOX2, R3HDM2, RAB10, RAB11A, RAB11B, RAB11FIP1, RAB11FIP2, RAB11FIP3, RAB11FIP4,
RAB11FIP5, RAB14, RAB15, RAB17, RAB18, RAB1A, RAB1B, RAB21, RAB22A, RAB23, RAB24, RAB25, RAB26, RAB27A, RAB29, RAB2A, RAB2B, RAB31, RAB33B, RAB35, RAB36, RAB37, RAB39B, RAB3A, RAB3B,
RAB3C, RAB3D, RAB3GAP2, RAB3IP, RAB40C, RAB43, RAB4A, RAB5A, RAB5B, RAB5C, RAB6A, RAB6B, RAB6C, RAB6D, RAB7B, RAB8A, RAB8B, RAB9A, RABEP1, RABEP2, RABEPK, RAC1, RACGAP1, RACK1, RAD1,
RAD17, RAD18, RAD21, RAD23A, RAD23B, RAD50, RAD51, RAD51B, RAD51C, RAD51D, RAD52, RAD54B, RAD54L, RAD54L2, RAD9A, RAD9B, RADIL, RAE1, RAF1, RAG1, RAI1, RALGAPA1, RALGPS2, RAMP1, RAMP2,
RAMP3, RAN, RANBP1, RANBP2, RANBP3, RANBP6, RANBP9, RANGAP1, RANGRF, RAP1A, RAP1B, RAPGEF1, RAPGEF3, RAPGEF5, RAPSN, RARA, RARB, RARG, RASGRF1, RASGRF2, RASGRP1, RASGRP3, RASIP1, RASL10A, RASSF1,
RASSF9, RAVER1, RAVER2, RAX, RAX2, RB1, RB1CC1, RBAK, RBAK-RBAKDN, RBBP4, RBBP5, RBBP6, RBBP7, RBBP8, RBCK1, RBFOX1, RBFOX2, RBL1, RBL2, RBM10, RBM11, RBM12, RBM14, RBM14-RBM4, RBM17,
RBM19, RBM22, RBM23, RBM27, RBM28, RBM34, RBM39, RBM4, RBM48, RBMS1, RBMS2, RBMS3, RBMX, RBMXL2, RBMY1A1, RBMY1B, RBMY1D, RBMY1E, RBMY1F, RBMY1GP, RBP2, RBPJ, RBPJL, RBSN, RBX1,
RC3H2, RCAN1, RCC1L, RCE1, RCHY1, RCL1, RCN1, RCN2, RCOR1, RCOR3, RD3, RDH10, RDH11, RDH14, RDM1, REC8, RECQL, RECQL4, RECQL5, REEP6, REG1A, REL, RELB, RELN, REN,
RENBP, RERE, RERG, REST, REV1, REV3L, REXO1, REXO2, REXO4, RFC1, RFC2, RFC5, RFNG, RFX1, RFX2, RFX3, RFX4, RFX5, RFX7, RFXANK, RFXAP, RGCC, RGL3, RGL4, RGMA,
RGN, RGS10, RGS12, RGS14, RGS16, RGS3, RGS4, RGS6, RGS7, RGS8, RHOA, RHOB, RHOBTB1, RHOG, RHOJ, RHOQ, RHOT1, RHOT2, RHOXF2, RICTOR, RIDA, RIF1, RILP, RIMS1, RIN2,
RIN3, RIOX2, RIPK3, RIT2, RLF, RLIM, RMDN3, RNASE4, RNASEH1, RNASEH2A, RND2, RND3, RNF11, RNF111, RNF112, RNF113A, RNF114, RNF115, RNF128, RNF13, RNF130, RNF14, RNF141, RNF144A, RNF144B,
RNF170, RNF180, RNF2, RNF20, RNF208, RNF216, RNF24, RNF25, RNF32, RNF34, RNF38, RNF4, RNF40, RNF5, RNF6, RNF7, RNF8, RNMT, RNPC3, RNPS1, RO60, ROCK1, ROGDI, RORB, RORC,
RP1, RP9, RPA1, RPA2, RPAIN, RPF1, RPF2, RPGR, RPH3A, RPH3AL, RPL10, RPL10A, RPL10L, RPL12, RPL22, RPL31, RPL36, RPL4, RPL7, RPL8, RPLP0, RPN1, RPP14, RPP21, RPP25,
RPP40, RPRD1A, RPS19BP1, RPS24, RPS27, RPS3, RPS3A, RPS6KA1, RPS6KA2, RPS6KA3, RPS6KA4, RPS6KA5, RPS6KB1, RPS6KB2, RPS6KC1, RRAGA, RRAGC, RRAGD, RRAS2, RREB1, RRM2, RRM2B, RRN3, RRP1, RRP12,
RRP1B, RRP7A, RRP8, RRP9, RRS1, RSAD2, RSF1, RSL1D1, RSL24D1, RSPH1, RSPH6A, RTCA, RTEL1, RTN1, RTN2, RTN3, RTN4, RTN4IP1, RTN4R, RTRAF, RUFY1, RUNX1, RUNX1T1, RUNX2, RUNX3,
RUSC1, RUVBL1, RUVBL2, RWDD3, RXRA, RXRB, RXRG, RYR1, S100A1, S100A10, S100A13, S100A2, S100A6, S100A7, S100B, S100PBP, SACM1L, SACS, SAFB, SAFB2, SALL1, SALL2, SALL3, SALL4, SAMD12,
SAMHD1, SAMSN1, SAP130, SAP18, SAR1A, SAR1B, SARS1, SART1, SART3, SASH1, SAT1, SATB1, SAV1, SBDS, SBF1, SC5D, SCAF11, SCAF4, SCAMP1, SCAMP2, SCAMP3, SCAMP5, SCAND1, SCAND2P, SCAND3,
SCAP, SCAPER, SCARA3, SCARB2, SCD, SCD5, SCFD1, SCG3, SCG5, SCGB1A1, SCGN, SCMH1, SCML1, SCML2, SCNM1, SCO2, SCP2, SCRG1, SCRT1, SCYL2, SCYL3, SDAD1, SDCBP, SDF2L1, SDF4,
SDHA, SDHB, SDHC, SEBOX, SEC11A, SEC11C, SEC13, SEC14L1, SEC14L2, SEC14L3, SEC14L4, SEC22A, SEC22B, SEC22C, SEC23A, SEC23B, SEC23IP, SEC24C, SEC24D, SEC31A, SEC61A1, SEC61G, SEC62, SEC63, SECISBP2,
SECTM1, SEL1L, SELE, SELENBP1, SEM1, SEMA3B, SEMA4F, SENP1, SENP2, SENP3, SENP7, SEPTIN10, SEPTIN4, SEPTIN5, SEPTIN6, SEPTIN7, SEPTIN8, SERBP1, SERF2, SERHL, SERP1, SERPINA1, SERPINA3, SERPINA5, SERPINB10,
SERPINB5, SERPINB8, SERPINF1, SERPINH1, SERTAD1, SERTAD2, SET, SETBP1, SETD2, SETD7, SETSIP, SF1, SF3A1, SF3A2, SF3A3, SF3B1, SF3B2, SF3B3, SF3B5, SFMBT1, SFPQ, SFSWAP, SFTPB, SFXN1, SFXN3,
SGCB, SGK1, SGK3, SGMS1, SGMS2, SGPL1, SGPP1, SGPP2, SGTA, SH3BGRL3, SH3BP5, SH3KBP1, SH3TC2, SHANK1, SHFL, SHISA5, SHOX, SHOX2, SHPK, SHPRH, SIDT2, SIGMAR1, SIL1, SIM1, SIM2,
SIN3A, SINHCAF, SIPA1, SIRT1, SIRT2, SIRT3, SIRT5, SIRT6, SIVA1, SIX1, SIX2, SIX3, SIX4, SIX5, SIX6, SKI, SKIC2, SKOR1, SKP1, SKP2, SLA, SLA2, SLAMF7, SLBP, SLC10A3,
SLC10A7, SLC11A1, SLC11A2, SLC13A3, SLC16A1, SLC17A5, SLC17A6, SLC18A2, SLC19A4P, SLC1A3, SLC1A5, SLC22A1, SLC22A5, SLC25A1, SLC25A11, SLC25A13, SLC25A14, SLC25A15, SLC25A16, SLC25A17, SLC25A18, SLC25A2, SLC25A20, SLC25A21, SLC25A22,
SLC25A23, SLC25A25, SLC25A29, SLC25A3, SLC25A30, SLC25A31, SLC25A35, SLC25A37, SLC25A38P1, SLC25A4, SLC25A40, SLC25A46, SLC25A47, SLC25A5, SLC25A52, SLC25A53, SLC27A2, SLC27A5, SLC29A2, SLC2A11, SLC2A13, SLC2A4RG, SLC2A8, SLC30A2, SLC30A3,
SLC30A4, SLC30A5, SLC30A6, SLC30A7, SLC30A8, SLC30A9, SLC31A1, SLC31A2, SLC32A1, SLC33A1, SLC35A2, SLC35A3, SLC35A5, SLC35C1, SLC35D1, SLC35D2, SLC35G2, SLC36A1, SLC37A3, SLC37A4, SLC39A1, SLC39A3, SLC39A6, SLC39A7, SLC39A8,
SLC3A2, SLC41A2, SLC4A2, SLC51B, SLC52A1, SLC5A7, SLC6A16, SLC6A3, SLC6A4, SLC6A5, SLC8B1, SLC9A3, SLC9A6, SLC9A7, SLC9A8, SLFN11, SLFN13, SLIRP, SLIT3, SLN, SLTM, SLU7, SLX9P1, SMAD1, SMAD2,
SMAD3, SMAD4, SMAD5, SMAD6, SMAD7, SMAD9, SMARCA1, SMARCA2, SMARCA4, SMARCA5, SMARCAL1, SMARCB1, SMARCC1, SMARCC2, SMARCD1, SMARCD2, SMARCD3, SMARCE1, SMC1A, SMC1B, SMC3, SMC4, SMC5, SMC6, SMG1,
SMG6, SMG9, SMN1, SMN2, SMOX, SMPD1, SMPD3, SMPX, SMU1, SMURF1, SMURF2, SMYD2, SNAI1, SNAI2, SNAP23, SNAP25, SNAP29, SNAPC1, SNAPC2, SNAPC3, SNAPC5, SNAPIN, SNCB, SND1, SNF8,
SNN, SNRK, SNRNP200, SNRNP25, SNRNP40, SNRNP70, SNRPB, SNRPB2, SNRPC, SNRPD1, SNRPD2, SNRPD3, SNRPF, SNRPN, SNTG1, SNU13, SNUPN, SNURF, SNW1, SNX1, SNX12, SNX13, SNX14, SNX15, SNX16,
SNX17, SNX18, SNX2, SNX27, SNX29P1, SNX3, SNX4, SNX5, SNX6, SOAT1, SOAT2, SOCS7, SOD1, SOD2, SOHLH2, SON, SORBS2, SORBS3, SORT1, SOX1, SOX10, SOX11, SOX12, SOX13, SOX14,
SOX15, SOX17, SOX2, SOX21, SOX3, SOX30, SOX4, SOX5, SOX6, SOX7, SOX8, SOX9, SP1, SP110, SP140, SP140L, SP3, SP4, SP5, SP6, SP7, SP8, SPACA1, SPAG16, SPANXC,
SPANXD, SPAST, SPATA7, SPATC1L, SPATS2L, SPC24, SPCS2, SPCS2P4, SPCS3, SPDYA, SPEN, SPESP1, SPG21, SPG7, SPHAR, SPI1, SPIN2A, SPIN2B, SPIRE1, SPMAP2, SPMIP6, SPN, SPNS1, SPOP, SPOUT1,
SPPL2B, SPPL3, SPRY2, SPRY3, SPTBN1, SPTBN4, SPTLC1, SPTLC2, SPZ1, SQLE, SQOR, SRC, SRCAP, SRD5A1, SRD5A2, SREBF1, SREBF2, SREK1, SREK1IP1, SRF, SRGN, SRP19, SRP68, SRPK1, SRPK2,
SRPK3, SRPRA, SRPRB, SRRM1, SRRM2, SRSF1, SRSF10, SRSF11, SRSF12, SRSF4, SRSF5, SRSF6, SRSF7, SRSF8, SRSF9, SRY, SS18, SS18L1, SSBP1, SSBP2, SSBP3, SSBP4, SSH3, SSPN, SSR2,
SSR3, SSR4, SSRP1, SSTR3, SSX1, SSX2, SSX2IP, SSX3, SSX5, SSX9P, ST13, ST18, ST3GAL1, ST3GAL2, ST3GAL3, ST3GAL4, ST3GAL5, ST3GAL6, ST6GAL1, ST6GALNAC1, ST8SIA1, ST8SIA2, ST8SIA3, ST8SIA4, ST8SIA5,
ST8SIA6, STAB1, STAG1, STAG2, STAM, STAMBP, STAMBPL1, STAP2, STAR, STARD13, STARD3, STARD3NL, STAT1, STAT2, STAT3, STAT4, STAT5A, STAT5B, STAT6, STAU1, STAU2, STC1, STEAP1, STEAP2, STEAP3,
STIM1, STIM2, STK11, STK16, STK17A, STK17B, STK24, STK26, STK32B, STK35, STK39, STK4, STMN1, STMN2, STMN4, STOM, STRA6, STRADA, STRADB, STRBP, STRN3, STS, STUB1, STX12, STX16,
STX18, STX5, STX6, STX7, STX8, STXBP1, STXBP2, STXBP5, STYK1, SUB1, SUDS3, SUFU, SUGP1, SUGT1, SULF1, SUMF1, SUMF2, SUMO1, SUMO2, SUMO3, SUMO4, SUN1, SUN2, SUOX, SUPT16H,
SUPT3H, SUPT4H1, SUPT5H, SURF1, SURF4, SURF6, SUV39H1, SUV39H2, SUZ12, SV2A, SV2B, SV2C, SVIL, SVOP, SWAP70, SYCP1, SYCP2, SYCP3, SYF2, SYMPK, SYN2, SYN3, SYNCRIP, SYNE1, SYNE2,
SYNGAP1, SYNGR1, SYNGR3, SYNJ1, SYNJ2, SYNJ2BP, SYNPO2, SYNPR, SYNRG, SYPL1, SYT1, SYT11, SYT13, SYT2, SYT3, SYT4, SYT5, SYT7, SYT9, SYTL2, SYTL5, SYVN1, TACC1, TACC3, TADA1,
TADA2A, TADA2B, TADA3, TAF1, TAF10, TAF11, TAF12, TAF13, TAF15, TAF1B, TAF1C, TAF2, TAF4, TAF5, TAF5L, TAF6, TAF6L, TAF7, TAF8, TAF9, TAFA1, TAFAZZIN, TAL1, TAL2, TAOK2,
TAP2, TAPBP, TAPBPL, TARBP2, TARDBP, TAS1R2, TASP1, TATDN2, TAX1BP1, TAX1BP3, TBC1D1, TBC1D2B, TBL1XR1, TBL1Y, TBL2, TBL3, TBPL1, TBPL2, TBR1, TBX1, TBX15, TBX2, TBX20, TBX3, TBX5,
TBX6, TBXAS1, TBXT, TC2N, TCAIM, TCEA1, TCEA2, TCEA3, TCEAL1, TCEAL5, TCERG1, TCF12, TCF15, TCF19, TCF20, TCF21, TCF23, TCF3, TCF4, TCF7, TCF7L2, TCFL5, TCL1A, TCL1B, TCOF1,
TCP1, TCP10L, TCTN3, TDG, TDP1, TDP2, TDRD7, TEAD1, TEAD3, TEAD4, TECR, TEF, TELO2, TEN1, TENM4, TENT4A, TENT4B, TEP1, TERF1, TERF1P5, TERF2, TERF2IP, TERT, TESK2, TESMIN,
TET1, TEX14, TFAM, TFAP2A, TFAP2B, TFAP2C, TFB1M, TFB2M, TFDP2, TFDP3, TFEC, TFIP11, TFPI2, TG, TGFA, TGFB1I1, TGFBI, TGIF1, TGIF2, TGIF2LX, TGIF2LY, TGM2, TGOLN2, TGS1, THAP1,
THAP10, THAP11, THAP12, THAP2, THAP5, THAP6, THAP7, THAP9, THG1L, THOC1, THOC2, THOC3, THOC5, THRA, THRAP3, THRB, THRSP, THY1, THYN1, TIA1, TIAL1, TIAM1, TIGAR, TIGD6, TIMCC,
TIMELESS, TIMM10B, TIMM13, TIMM17A, TIMM17B, TIMM21, TIMM22, TIMM23, TIMM44, TIMM50, TIMM8A, TIMM9, TIMMDC1, TINF2, TIPARP, TIPIN, TJP1, TJP2, TK2, TLCD3B, TLCD4, TLE1, TLE2, TLE3, TLE4,
TLE5, TLE6, TLK2, TLR1, TLR6, TLX1, TLX2, TM7SF2, TM9SF1, TM9SF2, TMA16, TMBIM6, TMED10, TMED3, TMEM117, TMEM126A, TMEM130, TMEM132A, TMEM143, TMEM14B, TMEM14DP, TMEM168, TMEM185A, TMEM186, TMEM187,
TMEM192, TMEM237, TMEM243, TMEM43, TMEM50A, TMEM50B, TMEM9, TMEM91, TMEM98, TMF1, TMLHE, TMPO, TMPRSS3, TMTC2, TMUB2, TMX1, TNFAIP3, TNFRSF10C, TNFRSF10D, TNFRSF17, TNFRSF1A, TNFRSF6B, TNFSF10, TNFSF12-TNFSF13, TNFSF13,
TNIP2, TNK2, TNKS, TNNI1, TNP2, TNPO3, TNRC6A, TOB1, TOB2, TOE1, TOLLIP, TOM1, TOM1L1, TOMM20, TOMM22, TOMM34, TOMM40, TOMM40L, TOMM7, TOMM70, TOP1, TOP1MT, TOP2A, TOP2B, TOP3A,
TOP6BL, TOPBP1, TOPORS, TOR1A, TOR1AIP1, TOR3A, TOX, TOX3, TOX4, TP53, TP53BP1, TP53BP2, TP53INP1, TP53INP2, TP53RK, TP53TG3, TP73, TPM3, TPP1, TPR, TPRKB, TPSB2, TPSD1, TPSG1, TPST1,
TPST2, TPT1, TPTE, TPTE2, TPTE2P2, TPX2, TRA2A, TRADD, TRAF4, TRAF7, TRAK1, TRAM1, TRAM2, TRAP1, TRAPPC1, TRAPPC10, TRAPPC2, TRAPPC4, TRAPPC6B, TRAPPC8, TRDMT1, TRERF1, TREX1, TREX2, TRHR,
TRIB3, TRIM10, TRIM13, TRIM14, TRIM21, TRIM23, TRIM24, TRIM25, TRIM27, TRIM31, TRIM32, TRIM33, TRIM35, TRIM36, TRIM37, TRIM38, TRIM40, TRIM41, TRIM42, TRIM46, TRIM48, TRIM50, TRIM55, TRIM56, TRIM6,
TRIM62, TRIM68, TRIM69, TRIM7, TRIM73, TRIM74, TRIM8, TRIOBP, TRIP12, TRIP13, TRIP4, TRIP6, TRIT1, TRMT1, TRMT1L, TRMU, TRNT1, TRPC4AP, TRPM3, TRPS1, TRPV1, TRPV3, TRPV4, TRPV5, TSC2,
TSC22D1, TSC22D3, TSEN2, TSFM, TSG101, TSHR, TSHZ1, TSHZ3, TSLIG3A, TSN, TSNAX, TSNAXIP1, TSPO, TSPY1, TSPY3, TSPYL1, TSPYL2, TSR1, TST, TTF1, TTF2, TTLL13, TTN, TUB, TUBA1B,
TUBA8, TUBB2A, TUBD1, TUBG1, TUFM, TULP1, TULP3, TUSC3, TUT4, TUT7, TWIST1, TWNK, TXK, TXN, TXN2, TXNDC12, TXNDC2, TXNDC5, TXNIP, TXNL4A, TXNRD2, TYK2, TYMP, TYMS, TYRP1,
U2AF1, U2AF2, UACA, UBA1, UBA2, UBA3, UBA7, UBASH3A, UBC, UBD, UBE2A, UBE2B, UBE2C, UBE2D1, UBE2D3, UBE2E1, UBE2E3, UBE2G1, UBE2G2, UBE2H, UBE2I, UBE2J1, UBE2J2, UBE2L3, UBE2N,
UBE2U, UBE2V1, UBE2V2, UBE3A, UBIAD1, UBL3, UBL4A, UBN1, UBOX5, UBP1, UBQLN1, UBQLN2, UBQLN4, UBR5, UBTF, UBXN11, UCP1, UCP2, UCP3, UFD1, UGCG, UGGT1, UGT1A1, UGT1A3, UGT1A4,
UGT1A6, UGT1A8, UGT1A9, UGT2A1, UGT2B10, UGT2B11, UGT2B17, UGT2B28, UGT2B4, UGT2B7, UHMK1, UHRF1, UHRF2, ULK1, UMPS, UNC50, UNCX, UNG, UNKL, UPF1, UPF2, UPF3A, UPF3B, UPK1A, UPK1B,
UPK3A, UPK3B, UQCC1, UQCR11, UQCRC2, UQCRFS1, URB1, URB2, URI1, USE1, USF1, USF2, USO1, USP1, USP11, USP12, USP16, USP18, USP20, USP24, USP33, USP37, USP39, USP4, USP44,
USP48, USP49, USP6, USP7, UTP11, UTP14C, UTP15, UTP18, UTP3, UTP4, UTP6, UTY, UXS1, UXT, VAMP1, VAMP2, VAMP7, VAMP8, VAV1, VAV2, VAX1, VBP1, VCP, VCPIP1, VCX2,
VCX3A, VCY1B, VDAC1, VDAC2, VDAC3, VDR, VEZF1, VGLL4, VHL, VKORC1, VKORC1L1, VLDLR, VMA21, VMP1, VNN2, VOPP1, VPREB3, VPS11, VPS16, VPS18, VPS26A, VPS28, VPS29, VPS33A, VPS35,
VPS36, VPS37A, VPS37C, VPS39, VPS41, VPS45, VPS54, VPS72, VRK1, VRK2, VRK3, VRTN, VSX1, VSX2, VTI1B, VWF, WAC, WAPL, WARS2, WAS, WASF3, WASL, WBP11, WBP4, WDCP,
WDHD1, WDR3, WDR33, WDR36, WDR46, WDR48, WDR55, WDR7, WDR74, WDR77, WEE1, WFIKKN1, WFS1, WHR1, WHRN, WIPF1, WIZ, WRN, WRNIP1, WSB1, WT1, WTAP, WWOX, WWTR1, XAB2,
XAF1, XAGE1B, XBP1, XDH, XIAP, XK, XPC, XPNPEP3, XPO1, XPO4, XPO5, XPO6, XPO7, XPOT, XRCC1, XRCC3, XRCC4, XRCC5, XRCC6, XRN2, XRRA1, XYLT2, YAF2, YAP1, YARS2,
YBX2, YBX3, YIF1A, YIPF1, YIPF2, YIPF3, YIPF4, YIPF6, YKT6, YLPM1, YME1L1, YPEL1, YPEL2, YTHDC1, YWHAB, YWHAE, YWHAG, YWHAH, YWHAQ, YWHAZ, YY1, YY1AP1, YY2, ZAP70, ZBED1,
ZBED2, ZBED3, ZBED4, ZBTB1, ZBTB10, ZBTB14, ZBTB16, ZBTB17, ZBTB18, ZBTB20, ZBTB21, ZBTB24, ZBTB25, ZBTB26, ZBTB35, ZBTB38, ZBTB39, ZBTB4, ZBTB40, ZBTB43, ZBTB48, ZBTB49, ZBTB5, ZBTB7A, ZBTB7B,
ZBTB9, ZC3H14, ZC3H7A, ZC3H7B, ZC3H8, ZC3HAV1, ZC3HC1, ZCCHC14, ZCCHC17, ZCCHC2, ZCCHC4, ZCCHC7, ZCRB1, ZCWPW1, ZDHHC15, ZDHHC16, ZDHHC17, ZDHHC3, ZDHHC8, ZEB1, ZEB2, ZFAND3, ZFAND5, ZFAT, ZFHX2,
ZFHX3, ZFHX4, ZFP14, ZFP3, ZFP30, ZFP36, ZFP36L1, ZFP36L2, ZFP37, ZFP41, ZFP62, ZFP64, ZFP69, ZFP82, ZFP91, ZFPL1, ZFR, ZFX, ZFY, ZFYVE1, ZFYVE16, ZFYVE26, ZFYVE28, ZGPAT, ZHX1,
ZHX2, ZHX3, ZIC1, ZIC2, ZIC3, ZIC4, ZIC5, ZKSCAN2, ZKSCAN3, ZKSCAN5, ZKSCAN7, ZKSCAN8, ZMAT1, ZMAT2, ZMAT3, ZMAT4, ZMIZ1, ZMIZ2, ZMPSTE24, ZMYM2, ZMYM3, ZMYM4, ZMYM5, ZMYM6, ZMYND11,
ZMYND12, ZMYND8, ZNF106, ZNF112, ZNF12, ZNF121, ZNF124, ZNF132, ZNF134, ZNF136, ZNF138, ZNF14, ZNF140, ZNF141, ZNF142, ZNF146, ZNF148, ZNF155, ZNF157, ZNF16, ZNF160, ZNF165, ZNF174, ZNF177, ZNF182,
ZNF189, ZNF19, ZNF195, ZNF197, ZNF2, ZNF20, ZNF200, ZNF202, ZNF205, ZNF207, ZNF208, ZNF211, ZNF212, ZNF213, ZNF215, ZNF217, ZNF219, ZNF226, ZNF232, ZNF233, ZNF235, ZNF236, ZNF239, ZNF24, ZNF248,
ZNF25, ZNF253, ZNF256, ZNF26, ZNF260, ZNF263, ZNF264, ZNF266, ZNF267, ZNF271P, ZNF273, ZNF274, ZNF276, ZNF277, ZNF280A, ZNF280B, ZNF280D, ZNF282, ZNF285, ZNF300, ZNF311, ZNF317, ZNF318, ZNF319, ZNF32,
ZNF320, ZNF322P1, ZNF329, ZNF334, ZNF335, ZNF337, ZNF33A, ZNF34, ZNF341, ZNF343, ZNF346, ZNF35, ZNF350, ZNF354A, ZNF354B, ZNF358, ZNF362, ZNF366, ZNF367, ZNF37A, ZNF382, ZNF384, ZNF385D, ZNF394, ZNF395,
ZNF396, ZNF398, ZNF407, ZNF41, ZNF410, ZNF414, ZNF419, ZNF423, ZNF426, ZNF43, ZNF432, ZNF44, ZNF445, ZNF451, ZNF468, ZNF471, ZNF473, ZNF479, ZNF483, ZNF484, ZNF491, ZNF496, ZNF500, ZNF501, ZNF506,
ZNF512, ZNF512B, ZNF518B, ZNF519, ZNF521, ZNF524, ZNF526, ZNF527, ZNF528, ZNF532, ZNF536, ZNF543, ZNF547, ZNF549, ZNF550, ZNF552, ZNF554, ZNF557, ZNF558, ZNF559, ZNF560, ZNF561, ZNF562, ZNF565, ZNF566,
ZNF567, ZNF571, ZNF572, ZNF576, ZNF585A, ZNF589, ZNF592, ZNF594, ZNF595, ZNF596, ZNF606, ZNF614, ZNF616, ZNF620, ZNF621, ZNF622, ZNF644, ZNF646, ZNF648, ZNF649, ZNF652, ZNF654, ZNF660, ZNF662, ZNF664,
ZNF668, ZNF669, ZNF680, ZNF682, ZNF684, ZNF688, ZNF697, ZNF70, ZNF702P, ZNF706, ZNF709, ZNF711, ZNF713, ZNF721, ZNF74, ZNF740, ZNF747, ZNF75A, ZNF75D, ZNF763, ZNF764, ZNF768, ZNF77, ZNF771, ZNF772,
ZNF780A, ZNF781, ZNF785, ZNF786, ZNF787, ZNF79, ZNF792, ZNF793, ZNF8, ZNF804B, ZNF81, ZNF816, ZNF818P, ZNF835, ZNF92, ZNF93, ZNFX1, ZNHIT3, ZNRF1, ZNRF2, ZPR1, ZRANB1, ZRANB2, ZRANB3, ZRSR2,
ZSCAN10, ZSCAN16, ZSCAN2, ZSCAN20, ZSCAN21, ZSCAN22, ZSCAN26, ZSCAN29, ZSCAN32, ZSWIM2, ZSWIM3, ZW10, ZWINT, ZXDA, ZXDB, ZYX

Gene set: membrane-bounded organelle
Organized structure of distinctive morphology and function, bounded by a single or double lipid bilayer membrane. Includes the nucleus, mitochondria, plastids, vacuoles, and vesicles. Excludes the plasma membrane. (Gene Ontology, GO_0043227)
Link: http://locate.imb.uq.edu.au/searchpages/HumanGO:0043227.shtml
